GO term: digestive system development
Species: Canis lupus familiaris
Database: Gene Ontology annotations
Description: The process whose specific outcome is the progression of the digestive system over time, from its formation to the mature structure. The digestive system is the entire structure in which digestion takes place. Digestion is all of the physical, chemical, and biochemical processes carried out by multicellular organisms to break down ingested nutrients into components that may be easily absorbed and directed into metabolism.
Identifier: GO:0055123
Parent terms: is a system development; is a animal gross anatomical part developmental process
Child terms with annotated genes: exocrine pancreas development (2); digestive tract development (41)
Aspect: biological process
Evidence codes: IEA electronic annotation

Genes annotated directly (1):
- HIP1R (huntingtin interacting protein 1 related): involved in, IEA

Further genes annotated to more specific terms (43):
AGR2, CBFA2T2, CCDC40, CDX1, CDX2, CDX4, CHD8, CHRD, CLMP, COBL, CXCL8, DACT1, DNAAF1, DNAAF19, EDNRB, EPHB3, FOXE1, FOXF1, ID2, KCNQ1, KIT, NIPBL, NKX2-6, NPHP3, NPR2,
PCSK5, PDGFRA, PERCC1, PKDCC, PTF1A, RARRES2, SALL1, SFRP5, SIX2, SMO, SOX11, SOX17, SRP54, STRA6, TGFB2, TNF, WNT11, YAP1
